Transcription factor: ZFP2 (ZFP2 zinc finger protein)
Species: Homo sapiens
Database: ChEA3 tissue library, muscle
Content: genes co-expressed with the factor in samples of this tissue

Co-expressed genes (300):
YBX3 BLVRB MTMR14 SH3GL1P3 NT5C3AP1 PMF1-BGLAP RP11-497J7.2 RP3-369A17.6 BDP1P PARD6A AC073109.2 GAL3ST1 PRRG2 AC008074.1 ELL3 FCN3 CCDC47 HLA-DOB CD79B AURKC HCST LRRC23 RP11-15K19.2 KHK TYROBP
RP11-343C2.11 CHURC1-FNTB ZAP70 AC002985.3 MACO1 RASAL3 NOS2 CRACDL LENG1 CAST ZNF34 RP11-793H13.10 ARPC4-TTLL3 SGF29 TDRKH MRPS15 OPTN SNHG28 BECN1 ZFP91-CNTF CYP2T1P RAD23A MRPS22 UBE2M ABLIM2
GPR34 ELP3 GMPR TRIM63 ZHX1-C8orf76 MSL3 SPAG7 UBE2F ZNF2 SHLD1 ZNF143 PEX11G KIF17 ZKSCAN8P1 CAPN14 PIWIL4 GGTA1P MTM1 EIF1 MAP7D1 COX7A1 WDR25 EIF2B3 KRI1 TRMT61B
SLC6A13 ZNF420 DNTTIP1 RP11-468E2.4 TERF2 MTRR PHF7 ATP5MF-PTCD1 KDM1B ZCWPW2 TJAP1 LIX1L CTSF NOC4L ZCWPW1 BRME1 EIF2B4 DTX2P1 ALKBH3 BEND7 GPX4 LHPP NOSTRIN NUP88 NUDT12
TRMT1L CCDC61 CCDC124 TRPT1 GPS1 MTIF3 AC068533.7 MUTYH RAP1A NHEJ1 OCEL1 CAMLG RANBP9 TRIP10 RBMY2UP ZBTB17 HLA-DQB3 PIH1D1 RP11-168J5.2 KSR1P1 RP1-91N13.1 CT47A10 CT47A2 CT47A3 CT47A4
CT47A5 CT47A8 CT47A9 IGHV3-25 RP11-760D2.9 GU182360.3 IGHVII-53-1 RP4-655C5.7 IGKV2-19 IGHVII-49-1 RP11-548K12.13 IGHVII-62-1 RP11-536C10.9 RP11-373D7.1 RP11-467N20.6 IGHVIII-25-1 IGHVII-15-1 IGHVIII-67-3 GU182339.12 GU182347.12 RP6-166C19.16 AB019438.66 AC005042.1 AC006499.9 AC008622.1
AC008641.1 AC010154.2 AC011380.1 AC012363.1 AC016734.1 AC018902.1 AC022210.1 AC026449.1 AC055866.1 AC063956.1 AC063956.2 AC069499.1 AC073130.2 AC087651.1 AC098784.1 AC104581.1 AC105009.1 AC126407.1 AL049872.1 AL135842.1 AL138751.1 AL158839.1 AL162426.1 AL356135.1 AP000350.8
AP001888.1 CDY19P CH17-184J24.2 CH17-223I5.7 CR759815.1 CR847794.1 CTD-3216D2.4 DNAJC19P2 GU182339.6 GU182343.5 GU182351.11 GU182354.3 GU182354.5 GU182358.3 IGHD1-1 IGHD1-14 IGHD1-20 IGHD1-26 IGHD1-7 IGHD1OR15-1A IGHD1OR15-1B IGHD2-21 IGHD3-16 IGHD4-11 IGHD4-17
IGHD4-23 IGHD4-4 IGHD4OR15-4A IGHD4OR15-4B IGHD5-12 IGHD5-18 IGHD5-24 IGHD5-5 IGHD5OR15-5A IGHD5OR15-5B IGHD6-13 IGHD6-19 IGHD6-25 IGHD6-6 IGHD7-27 IGHJ1P IGHV1OR16-2 IGHVII-40-1 IGHVIII-22-2 IGLV3-30 KRT18P53 KRTAP9-10P LL22NC03-23C6.15 MTCYBP6 MTND4LP25
NMTRS-TGA3-1 OFD1P13Y REXO1L9P RP1-66C13.2 RP11-1437A8.7 RP11-145M9.2 RP11-147B8.3 RP11-157B13.10 RP11-17E15.1 RP11-23E10.7 RP11-324E6.8 RP11-366N18.5 RP11-42I10.3 RP11-435I10.6 RP11-441G8.1 RP11-467N20.8 RP11-468N14.3 RP11-468N14.8 RP11-536P16.3 RP11-564H18.1 RP11-630H24.3 RP11-932O9.3 RP5-1174J21.1 RP6-166C19.18 RP6-166C19.23
RPL41P1 SPDYE13 ELOCP10 ELOCP34 ELOCP35 TEX28P1 TEX28P2 TRBD1 TRDD1 TRDD2 TRDD3 TRIM60P10Y TRIM60P8Y TRIM60P9Y TSPY16P TSPY21P USP9YP16 USP9YP23 USP9YP24 VN1R105P WI2-1043J20.1 XXBAC-BCX105G6.11 YWHAEP2 ZNF736P12Y ZYXP1
IGHVII-26-2 RP11-373F14.1 TRAPPC2P7 RP11-417P24.1 UBDP1 TAAR7P MTND4LP21 CYP4F36P MTND2P3 PNPLA4P1 RP11-108F14.1 RP5-1014O16.10 AC010141.1 DLGAP5P1 IGLV10-67 RP11-24P24.1 WI2-2221J1.1 SSX14P IGHVIII-47-1 GPM6BP1 GPM6BP2 KB-1582A10.2 RP1-85D24.4 TSPY18P TSPY19P
